# cardioblast anterior-lateral migration

Organism: Homo sapiens
Source: Gene Ontology annotations
Aspect: biological process
Evidence codes: IEA electronic annotation; ISS sequence or structural similarity

The orderly movement of a cardioblast toward the head and laterally to form the heart field. A cardioblast is a cardiac precursor cell. It is a cell that has been committed to a cardiac fate, but will undergo more cell division rather than terminally differentiating.

Genes annotated directly (1):
- MESP1 (mesoderm posterior bHLH transcription factor 1): involved in, ISS; IEA

Identifier: GO:0003259
Parent terms: is a cardioblast migration
